Organism: Homo sapiens
Source: Probes & Drugs

Targets (273):
- AAK1: biochemical pActivity 6.39
- ABL1: biochemical pActivity 6.39
- ABL2: biochemical pActivity 6.14
- ACVR1: biochemical pActivity 5.32
- ACVR1B: biochemical pActivity 5.96
- ADCK1: biochemical pActivity 7.62
- ADORA3: biochemical pActivity 7.36
- ALK (ALK receptor tyrosine kinase): biochemical pActivity 6.26
- ANKK1: biochemical pActivity 6.48
- AURKA: biochemical pActivity 6.8
- AURKB: biochemical pActivity 6.96
- AURKC: biochemical pActivity 7.39
- AXL: biochemical pActivity 7.09
- BLK: biochemical pActivity 7.9
- BMP2K: biochemical pActivity 5.72
- BMPR1B: biochemical pActivity 6.14
- BMX: biochemical pActivity 6.75
- BRAF: biochemical pActivity 6.52
- BTK: biochemical pActivity 6.46
- CAMK1: biochemical pActivity 6.64
- CAMK1D: biochemical pActivity 6.7
- CAMK1G: biochemical pActivity 6.34
- CAMK2A: biochemical pActivity 5.96
- CAMK2D: biochemical pActivity 5.52
- CAMK2G: biochemical pActivity 6.22
- CDC7: biochemical pActivity 8.1
- CDK1: biochemical pActivity 6.4
- CDK17: biochemical pActivity 6.48
- CDK2: biochemical pActivity 6.9
- CDK5: biochemical pActivity 5.8
- CDK7 (cyclin dependent kinase 7): biochemical pActivity 5.11
- CDKL1: biochemical pActivity 5.68
- CDKL2: biochemical pActivity 5.23
- CHEK1: biochemical pActivity 5.65
- CHUK: biochemical pActivity 6.92
- CIT: biochemical pActivity 6.36
- CLK1: biochemical pActivity 5.92
- CLK2: biochemical pActivity 5.8
- CLK3: biochemical pActivity 5.72
- CLK4: biochemical pActivity 6.69
- COQ8A: biochemical pActivity 5.96
- COQ8B: biochemical pActivity 7.19
- CSF1R: biochemical pActivity 7.51
- CSK: biochemical pActivity 6.8
- CSNK2A1: biochemical pActivity 7.3
- CSNK2A2: biochemical pActivity 7.42
- DAPK1: biochemical pActivity 7.26
- DAPK2: biochemical pActivity 7.21
- DAPK3: biochemical pActivity 7.49
- DCLK3 (doublecortin like kinase 3): biochemical pActivity 6.22
- DDR1: biochemical pActivity 7.2
- DDR2: biochemical pActivity 6.54
- DYRK1A: biochemical pActivity 6.58
- DYRK2: biochemical pActivity 6.33
- DYRK4: biochemical pActivity 5.8
- EGFR: biochemical pActivity 6.58
- EIF2AK2: biochemical pActivity 6.75
- EIF2AK4: biochemical pActivity 8.48
- EPHA1: biochemical pActivity 7.17
- EPHA2: biochemical pActivity 6.92
- EPHA3: biochemical pActivity 6.44
- EPHA4: biochemical pActivity 6.82
- EPHA5: biochemical pActivity 6.07
- EPHA6: biochemical pActivity 6.92
- EPHA7: biochemical pActivity 7.2
- EPHA8: biochemical pActivity 5.89
- EPHB1: biochemical pActivity 6.41
- EPHB2: biochemical pActivity 6.06
- EPHB4: biochemical pActivity 6.22
- EPHB6: biochemical pActivity 6.51
- ERBB2: biochemical pActivity 7.5
- ERBB4: biochemical pActivity 6.36
- ERN1 (endoplasmic reticulum to nucleus signaling 1): biochemical pActivity 5.8
- FECH: biochemical pActivity 5.51
- FER: biochemical pActivity 7.4
- FES: biochemical pActivity 6.7
- FGFR1: biochemical pActivity 6.8
- FGFR2: biochemical pActivity 7.14
- FGFR3: biochemical pActivity 7.25
- FGFR4: biochemical pActivity 6.46
- FGR: biochemical pActivity 7.48
- FLT1: biochemical pActivity 7.7
- FLT3: biochemical pActivity 9.15; cellular pActivity 8.0
- FLT4: biochemical pActivity 8.04
- FRK: biochemical pActivity 7.54
- FYN: biochemical pActivity 6.82
- GAK: biochemical pActivity 6.6
- GRK1: biochemical pActivity 6.06
- GRK4: biochemical pActivity 6.35
- GRK7: biochemical pActivity 5.7
- GSK3A: biochemical pActivity 5.7
- GSK3B (glycogen synthase kinase 3 beta): biochemical pActivity 6.92
- HCK: biochemical pActivity 6.76
- HIPK1: biochemical pActivity 6.09
- HIPK2 (homeodomain interacting protein kinase 2): biochemical pActivity 6.01
- HIPK3 (homeodomain interacting protein kinase 3): biochemical pActivity 5.5
- HIPK4 (homeodomain interacting protein kinase 4): biochemical pActivity 5.55
- IGF1R: biochemical pActivity 5.9
- IKBKB (inhibitor of nuclear factor kappa B kinase subunit beta): biochemical pActivity 7.15
- IKBKE: biochemical pActivity 7.0
- INSR (insulin receptor): biochemical pActivity 6.03
- INSRR: biochemical pActivity 5.34
- IRAK1: biochemical pActivity 8.0
- IRAK3: biochemical pActivity 7.66
- IRAK4: biochemical pActivity 7.02
- ITK: biochemical pActivity 6.75
- JAK1: biochemical pActivity 7.68
- JAK2: biochemical pActivity 8.34; cellular pActivity 7.89
- JAK3 (Janus kinase 3): biochemical pActivity 6.77
- KDR: biochemical pActivity 7.7; cellular pActivity 7.48
- KIT: biochemical pActivity 8.22
- LATS2: biochemical pActivity 5.4
- LCK: biochemical pActivity 7.16
- LIMK1: biochemical pActivity 6.21
- LIMK2: biochemical pActivity 5.85
- LRRK2: biochemical pActivity 7.5
- LTK: biochemical pActivity 6.1
- LYN: biochemical pActivity 7.58
- MAP2K1: biochemical pActivity 6.5
- MAP2K2: biochemical pActivity 6.14
- MAP2K3: biochemical pActivity 7.0
- MAP2K4: biochemical pActivity 6.7
- MAP2K5 (mitogen-activated protein kinase kinase 5): biochemical pActivity 7.39
- MAP2K6: biochemical pActivity 6.32
- MAP3K10: biochemical pActivity 8.41
- MAP3K11: biochemical pActivity 7.96
- MAP3K19: biochemical pActivity 7.17
- MAP3K2: biochemical pActivity 7.03
- MAP3K3: biochemical pActivity 6.82
- MAP3K4: biochemical pActivity 6.08
- MAP3K7: biochemical pActivity 7.31
- MAP3K9: biochemical pActivity 8.37
- MAP4K1: biochemical pActivity 5.85
- MAP4K2: biochemical pActivity 6.17
- MAP4K3: biochemical pActivity 5.62
- MAPK1: biochemical pActivity 8.0
- MAPK10 (mitogen-activated protein kinase 10): biochemical pActivity 7.72
- MAPK12: biochemical pActivity 6.66
- MAPK13: biochemical pActivity 5.78
- MAPK15: biochemical pActivity 6.19
- MAPK3: biochemical pActivity 8.0
- MAPK8 (mitogen-activated protein kinase 8): biochemical pActivity 7.26
- MAPK9: biochemical pActivity 7.22
- MARK1: biochemical pActivity 6.57
- MARK2: biochemical pActivity 6.55
- MARK3: biochemical pActivity 5.86
- MARK4: biochemical pActivity 7.02
- MERTK: biochemical pActivity 6.77
- MET: biochemical pActivity 6.34
- MKNK1: biochemical pActivity 6.64
- MKNK2: biochemical pActivity 7.04
- MST1R: biochemical pActivity 6.33
- MUSK: biochemical pActivity 7.0
- MYH10: biochemical pActivity 6.64
- MYLK: biochemical pActivity 5.19
- MYLK4 (myosin light chain kinase family member 4): biochemical pActivity 6.09
- NEK1: biochemical pActivity 6.77
- NEK11: biochemical pActivity 6.77
- NEK2: biochemical pActivity 6.58
- NEK3 (NIMA related kinase 3): biochemical pActivity 6.77
- NEK4: biochemical pActivity 5.75
- NEK5: biochemical pActivity 7.89
- NEK6: biochemical pActivity 8.2
- NEK7: biochemical pActivity 7.96
- NEK9: biochemical pActivity 7.8
- NIM1K (NIM1 serine/threonine protein kinase): biochemical pActivity 6.18
- NTRK1: biochemical pActivity 6.77
- NTRK2: biochemical pActivity 6.02
- NTRK3: biochemical pActivity 6.12
- NUAK1: biochemical pActivity 7.12
- NUAK2: biochemical pActivity 7.19
- OXSR1: biochemical pActivity 5.51
- PAK1: biochemical pActivity 6.39
- PAK2: biochemical pActivity 6.47
- PAK3: biochemical pActivity 6.16
- PAK4: biochemical pActivity 6.9
- PAK5 (p21 (RAC1) activated kinase 5): biochemical pActivity 7.16
- PAK6: biochemical pActivity 6.51
- PDGFRA: biochemical pActivity 6.96
- PDGFRB: biochemical pActivity 7.89
- PDPK1 (3-phosphoinositide dependent protein kinase 1): biochemical pActivity 7.51
- PHKG2: biochemical pActivity 6.03
- PI4KB (phosphatidylinositol 4-kinase beta): biochemical pActivity 6.03
- PIK3CD: biochemical pActivity 5.38
- PIM3: biochemical pActivity 6.2
- PIP4K2B: biochemical pActivity 5.92
- PIP4K2C: biochemical pActivity 6.92
- PIP5K1A: biochemical pActivity 5.72
- PIP5K1C: biochemical pActivity 6.89
- PKN1: biochemical pActivity 6.18
- PKN2: biochemical pActivity 5.58
- PKNB: biochemical pActivity 7.47
- PLK1: biochemical pActivity 6.08
- PLK2: biochemical pActivity 7.47
- PLK3: biochemical pActivity 7.8
- PLK4: biochemical pActivity 8.0
- PRKAA1: biochemical pActivity 6.52
- PRKAA2: biochemical pActivity 6.12
- PRKACA: biochemical pActivity 6.41
- PRKACB: biochemical pActivity 6.29
- PRKCD: biochemical pActivity 5.39
- PRKCG: biochemical pActivity 6.6
- PRKD2: biochemical pActivity 6.2
- PRKD3: biochemical pActivity 5.66
- PRKG2: biochemical pActivity 5.44
- PTK2: biochemical pActivity 6.4
- PTK2B: biochemical pActivity 7.54
- PTK6: biochemical pActivity 6.32
- RAF1: biochemical pActivity 6.08
- RET: inhibitor; biochemical pActivity 8.3; cellular pActivity 7.44
- RIOK1: biochemical pActivity 6.47
- RIOK2: biochemical pActivity 5.47
- RIOK3: biochemical pActivity 6.68
- RIPK2: biochemical pActivity 6.01
- RIPK4: biochemical pActivity 6.66
- ROCK1: biochemical pActivity 6.23
- ROCK2: biochemical pActivity 6.25
- ROS1: biochemical pActivity 7.87
- RPS6KA1: biochemical pActivity 5.86
- RPS6KA3: biochemical pActivity 5.1
- RPS6KA4: biochemical pActivity 7.36
- RPS6KA5: biochemical pActivity 6.82
- RPS6KB1: biochemical pActivity 6.7
- SBK1: biochemical pActivity 7.03
- SBK3: biochemical pActivity 6.72
- SIK1: biochemical pActivity 7.28
- SIK2: biochemical pActivity 7.11
- SLK (STE20 like kinase): biochemical pActivity 7.54
- SRC: biochemical pActivity 8.14
- SRMS: biochemical pActivity 6.21
- SRPK1: biochemical pActivity 6.23
- SRPK3: biochemical pActivity 6.4
- STK10: biochemical pActivity 7.16
- STK11: biochemical pActivity 5.47
- STK16: biochemical pActivity 7.9
- STK17A: biochemical pActivity 7.45
- STK17B: biochemical pActivity 8.04
- STK25: biochemical pActivity 5.04
- STK3 (serine/threonine kinase 3): biochemical pActivity 5.52
- STK32A: biochemical pActivity 5.64
- STK33: biochemical pActivity 6.01
- STK35: biochemical pActivity 5.85
- STK36: biochemical pActivity 6.64
- STK38: biochemical pActivity 5.03
- SYK: inhibitor; biochemical pActivity 7.52; cellular pActivity 6.82; drug target
- TAOK1: biochemical pActivity 6.26
- TAOK2: biochemical pActivity 6.19
- TAOK3: biochemical pActivity 5.34
- TBK1: biochemical pActivity 7.0
- TEC: biochemical pActivity 5.8
- TEK (TEK receptor tyrosine kinase): biochemical pActivity 6.51
- TESK1: biochemical pActivity 6.44
- TGFBR1: biochemical pActivity 5.58
- TGFBR2: biochemical pActivity 6.48
- TIE1: biochemical pActivity 7.12
- TLK1: biochemical pActivity 6.31
- TLK2 (tousled like kinase 2): biochemical pActivity 6.42
- TNIK: biochemical pActivity 5.89
- TNK1: biochemical pActivity 7.18
- TNK2: biochemical pActivity 7.03
- TNNI3K (TNNI3 interacting kinase): biochemical pActivity 6.51
- TSSK1B: biochemical pActivity 6.5
- TTK (TTK protein kinase): biochemical pActivity 5.96
- TXK: biochemical pActivity 6.85
- TYK2: biochemical pActivity 7.26
- TYRO3: biochemical pActivity 6.56
- ULK1: biochemical pActivity 7.85
- ULK2: biochemical pActivity 7.72
- ULK3: biochemical pActivity 7.36
- WEE1: biochemical pActivity 6.05
- WEE2: biochemical pActivity 5.03
- YES1: biochemical pActivity 7.46
- ZAP70: biochemical pActivity 7.53

Compound: TAMATINIB
